# cuticle pattern formation (GO:0035017)

Organism: Drosophila melanogaster
Source: FlyEnrichr library GO Biological Process 2018
Set type: genes annotated to a Gene Ontology biological process

Genes (34):
- sha (shavenoid)
- Ser (Serrate)
- fz (frizzled)
- arm (armadillo)
- Axn (Axin)
- m (miniature)
- sgg (shaggy)
- fred (friend of echinoid)
- fng (fringe)
- Apc2 (Adenomatous polyposis coli 2)
- SrpRbeta (Signal recognition particle receptor beta)
- pygo (pygopus)
- ihog (interference hedgehog)
- Apc (APC-like)
- lgs (legless)
- boi (brother of ihog)
- zip (zipper)
- CrebA (Cyclic-AMP response element binding protein A)
- ci (cubitus interruptus)
- sn (singed)
- WASp (WASp)
- wg (wingless)
- pan (pangolin)
- Sec13 (Secretory 13)
- gus (gustavus)
- Sar1 (Secretion-associated Ras-related 1)
- fz2 (frizzled 2)
- Sec23 (Secretory 23)
- ck (crinkled)
- f (forked)
- SoxN (SoxNeuro)
- ovo (ovo)
- wls (wntless)
- l(2)gl (lethal (2) giant larvae)
